# PTCD1

Organism: Homo sapiens
Source: Enrichr library BioPlex 2017
Set type: proteins that physically interact with the named protein or belong to its complex
Resource: http://bioplex.hms.harvard.edu/

Genes (15):
APOBEC3D CDX1 DDX28 FASTKD2 FBXW11 HNRNPA1 MRPL39 MRPL4 MRPL50 RBM42 RBMX RPL6 TRA2A ZC3H3 ZNF324B
